microRNA set: RNA polymerase II CTD heptapeptide repeat phosphatase activity
Species: Homo sapiens
Database: miEAA, miRPathDB GO Molecular function mature

microRNAs (5):
- hsa-miR-4510
- hsa-miR-6127
- hsa-miR-6129
- hsa-miR-6130
- hsa-miR-6133
